Factor: ATOH8 (atonal bHLH transcription factor 8)
Organism: Homo sapiens
Source: ChIP-Atlas target genes
Method: ChIP-seq peaks within 1 kb of the transcription start site, averaged over public experiments; at most 1,000 genes are listed

Genes ranked by mean peak score (402):
ATOH8 NPAS4 HDX P4HB ALDH3B1 BMAL1 ARID4A PGP DOLPP1 AP3M2 VPS29 RAD9B AKR1E2 TSLIG1 RBBP4 CNOT1 WDR74 BCL7C TYW2 PRAF2 DHX40 MPND ALKBH5 IQSEC3 ZNF280D
SIRT4 RRP1B HSF2BP ZFYVE27 MTRNR2L2 HTR5A SGTA CPLX2 SUMO2 UBALD2 PPP5D1P CALM3 KPNB1 STK25 COPS6 MRPL34 ARHGDIA SNX12 ADNP RMP64 PDE4A UBE3C SEC24C GSR XKR7
CYB561 LUC7L3 SMDT1 SRP19 RAMAC EZR ABCA3 PGAP2 OPLAH TDRKH SLC33A2 BMPR2 CDIP1 IKBKG ATL3 SKA2 PRR11 TMED1 TBC1D15 ZCCHC7 SNF8 CCDC137 NFE2L1 BCL7B TOLLIP
HM13 ZNF628 ING5 CLPX BMERB1 SNAP25 MPDU1 LOC100996842 ODC1 NOC3L ZMYND8 ZNF574 KHSRP TMEM185B TBCB POLR2I COX16 UBE2D2 SECISBP2 SFT2D2 SNRPA ACTMAP SFSWAP UTP11 RNF227
ATP5F1E SLC44A1 BABAM1 KCNMA1 STX16 GRAMD1A LCLAT1 DNAJC11 AXL EFCAB6 ZNF473 VRK3 HENMT1 CDC16 WDR36 TPRKB DNAJB4 CSTF3 EVI5 SNRPB2 SLC39A3 TMEM17 SLC7A5 PRKAR1B MCRIP1
TMEM268 TBL1X HLTF CHMP3 DVL2 NFASC RAB37 C12orf57 CCR7 DYNC2I1 SNX16 NUMBL ZC3H10 CCDC88C PMS2 DRC4 AIMP2 WDR90 EIF3B E2F6 CDK5RAP3 LUC7L ELOVL5 DNA2 TTYH2
LARP1 RNASEH1 GTF3C3 CABIN1 CNTRL C5 FOXRED2 NSUN5 C10orf88 RCCD1 BARHL1 DNMT3A NADK2 LDHA GBA1 AGPS SPTY2D1 SUMO3 CASC3 ENO1 RYBP LRRC8B GEMIN7 FBXL5 ING4
CHD4 AVPI1 SUPV3L1 RNF213 PTPRH THUMPD2 POLE4 GPR150 PLEKHG4 RHBDD1 PMVK SEH1L SCRIB ZCWPW1 RBBP5 MEPCE ZNF280C RPS13 ZNF3 C15orf40 ASPH GATAD2A TBX6 RXRA RNF130
NGRN GPATCH8 ALKBH3 CENPA MAPT RPS7 NANP CMTM3 TONSL PUF60 ESD AKR1A1 TGFBRAP1 GRN EPC1 SRRM2 IFTAP PC LZTR1 G6PC3 CDK5RAP2 UCP2 MXD1 ITGB1 PPFIA4
PLEKHF2 MVK ZNF529 CREM CCDC80 MPV17L2 HPCA ARHGAP11A-SCG5 ARHGAP11A NHLRC1 EXOSC5 BCKDHA URGCP UBE2D4 NUDCD3 COQ8A CNTLN CYB5R4 POLDIP3 CYTH1 COPS7A TMEM216 TEX30 KLC1 KIF2A
ATP5MC2 NEK3 LRRC37A3 LRRC10B DUSP2 TSEN54 TASOR CASKIN2 TEX14 RPS5 RAD51C PEDS1-UBE2V1 PEDS1 DHDDS RRN3 PCBP1 LTBR ATAD2B VDAC2 STIP1 AP2A2 SLC25A10 PNPO ZSCAN31 WBP1
IP6K1 ALDH3A2 USP9X METTL26 LAGE3 FCHSD2 UBE2S SLC45A4 IMPACT SEC61A1 ZNF7 TARBP2 HIRIP3 RALGDS NAPEPLD ZP3 SLC24A1 PIP4P1 INTS14 WEE1 POLG2 PGGT1B PEMT OLA1 CELSR3
ZNF830 UNK S100A2 OTULIN CCT6B TRIM37 RNF2 PIGL GTF3A FLYWCH1 ZBTB35 CWC25 USP11 ZNF518A ME3 KRABD2 HBQ1 ETV3 MCOLN1 MANBAL KIF27 CCNL1 DHRS3 MICAL2 ISG20
FASN CATSPERE UBE2E2 LAMC3 H2BC5 CLPB TTI2 ANKRD40 MRPL27 EME1 CCDC124 ZBTB38 PPP6R1 GDI2 GALC C1orf198 RAD23A PLEKHM3 HGS ARL16 STAT3 SNAI1 MACROH2A1 H1-2 CHGB
UBXN2A LDAH CCNJ TRIP4 H4C5 DDX50 FOXK2 UBAP2 ZNF460 SRSF6 PSMD9 PPIA HPD AIFM2 P2RY6 HACD2 CLCN7 ALKBH2 KDM2A CAPN2 WDPCP NFX1 MDH1 GNA13 DYRK1B
RPP25 TM9SF4 H2BC4 H2AC6 VDAC3 GAA EDC4 AMPD3 ZBTB45 MRPL53 CDKN2D ZNF232 TACO1 RPIA SCAPER MEMO1 ARHGAP39 ZNF621 ATOH7 BAX MDM2 NR3C1 DCTN4 HEXA PIGW
MYO19 GATA4
